Organism: Homo sapiens
Source: Enrichr library DisGeNET
Set type: genes associated with a disease
Resource: https://www.disgenet.org

Genes (16):
- CCN2 (cellular communication network factor 2)
- CHGA (chromogranin A)
- IFNG (interferon gamma)
- IL15 (interleukin 15)
- IL17C (interleukin 17C)
- IL1B (interleukin 1 beta)
- IL21 (interleukin 21)
- IL22 (interleukin 22)
- IL23A (interleukin 23 subunit alpha)
- IL37 (interleukin 37)
- IRAK2 (interleukin 1 receptor associated kinase 2)
- IRAK3 (interleukin 1 receptor associated kinase 3)
- MAP2K1 (mitogen-activated protein kinase kinase 1)
- MIR146A (microRNA 146a)
- MIR21 (microRNA 21)
- SCNN1G (sodium channel epithelial 1 subunit gamma)

Set: Colitis, Lymphocytic
